Organism: Homo sapiens
Source: Harmonizome dataset GWASdb SNP-Disease Associations
Set type: disease
Association: gene-disease associations by manual GWAS curation
Measurement: genetic association by data aggregation from genome-wide association and other genetic association studies

Genes (86):
- HLA-DRA (major histocompatibility complex, class II, DR alpha)
- STAT4 (signal transducer and activator of transcription 4)
- NOTCH4 (notch receptor 4)
- HLA-DPA1 (major histocompatibility complex, class II, DP alpha 1)
- TNIP1 (TNFAIP3 interacting protein 1)
- TNPO3 (transportin 3)
- IL12RB2 (interleukin 12 receptor subunit beta 2)
- SOX5 (SRY-box transcription factor 5)
- ITGAM (integrin subunit alpha M)
- PXK (PX domain containing serine/threonine kinase like)
- KIAA0319L (KIAA0319 like)
- PSORS1C1 (psoriasis susceptibility 1 candidate 1)
- LOC100506023
- AGER (advanced glycosylation end-product specific receptor)
- TNXB (tenascin XB)
- CD247 (CD247 molecule)
- HLA-DPB1 (major histocompatibility complex, class II, DP beta 1)
- LRMDA (leucine rich melanocyte differentiation associated)
- JAZF1 (JAZF zinc finger 1)
- HSPA1L (heat shock protein family A (Hsp70) member 1 like)
- SAMD9L (sterile alpha motif domain containing 9 like)
- WHR1 (winged helix repair factor 1)
- ANKS1A (ankyrin repeat and sterile alpha motif domain containing 1A)
- HLA-DQB2 (major histocompatibility complex, class II, DQ beta 2)
- ATG5 (autophagy related 5)
- AVEN (apoptosis and caspase activation inhibitor)
- LINC00305 (long independently transcribed non-coding RNA 305)
- MSH5 (mutS homolog 5)
- GRB2 (growth factor receptor bound protein 2)
- PHRF1 (PHD and ring finger domains 1)
- GRB10 (growth factor receptor bound protein 10)
- CLCA1 (chloride channel accessory 1)
- BANP (BTG3 associated nuclear protein)
- MACROD2 (mono-ADP ribosylhydrolase 2)
- TSBP1 (testis expressed basic protein 1)
- RAMP1 (receptor activity modifying protein 1)
- CNTNAP2 (contactin associated protein 2)
- BBS5 (Bardet-Biedl syndrome 5)
- GRK4 (G protein-coupled receptor kinase 4)
- PRRC2A (proline rich coiled-coil 2A)
- UPK1B (uroplakin 1B)
- DPH2 (diphthamide biosynthesis 2)
- ABCC9 (ATP binding cassette subfamily C member 9)
- STPG2 (sperm tail PG-rich repeat containing 2)
- TTC7A (tetratricopeptide repeat domain 7A)
- RHPN2 (rhophilin Rho GTPase binding protein 2)
- TMTC1 (transmembrane O-mannosyltransferase targeting cadherins 1)
- PDE4B (phosphodiesterase 4B)
- ANKRD44 (ankyrin repeat domain 44)
- ITPR1 (inositol 1,4,5-trisphosphate receptor type 1)
- LAMC2 (laminin subunit gamma 2)
- OPCML (opioid binding protein/cell adhesion molecule like)
- IKZF3 (IKAROS family zinc finger 3)
- CDH18 (cadherin 18)
- DYSF (dysferlin)
- ICA1 (islet cell autoantigen 1)
- ADARB2 (adenosine deaminase RNA specific B2 (inactive))
- UBE2L3 (ubiquitin conjugating enzyme E2 L3)
- SMAD3 (SMAD family member 3)
- CNDP2 (carnosine dipeptidase 2)
- SORCS2 (sortilin related VPS10 domain containing receptor 2)
- DGKQ (diacylglycerol kinase theta)
- RBMS3 (RNA binding motif single stranded interacting protein 3)
- ASAP1 (ArfGAP with SH3 domain, ankyrin repeat and PH domain 1)
- BANK1 (B cell scaffold protein with ankyrin repeats 1)
- ZNF423 (zinc finger protein 423)
- SLIT3 (slit guidance ligand 3)
- GALNT17 (polypeptide N-acetylgalactosaminyltransferase 17)
- CACNA2D1 (calcium voltage-gated channel auxiliary subunit alpha2delta 1)
- SFSWAP (splicing factor SWAP)
- ARMC9 (armadillo repeat containing 9)
- TSPAN16 (tetraspanin 16)
- IRAK2 (interleukin 1 receptor associated kinase 2)
- NOL10 (nucleolar protein 10)
- CHODL (chondrolectin)
- NPAS3 (neuronal PAS domain protein 3)
- C1QB (complement C1q B chain)
- SUSD3 (sushi domain containing 3)
- CADPS2 (calcium dependent secretion activator 2)
- FBXO32 (F-box protein 32)
- HPGDS (hematopoietic prostaglandin D synthase)
- PALM2AKAP2 (PALM2 and AKAP2 fusion)
- TMEM39A (transmembrane protein 39A)
- RSBN1 (round spermatid basic protein 1)
- FCGR2A (Fc gamma receptor IIa)
- MCAT (malonyl-CoA-acyl carrier protein transacylase)

Set: rheumatic disease
Link: http://jjwanglab.org/gwasdb/gwasdb2/gwasdb2/go_trait/DOID:1575
